Organism: Caenorhabditis elegans
Source: Alliance of Genome Resources disease annotations
Evidence codes: IEA electronic annotation

Associated genes (8):
- nmy-2 (Myosin-11): implicated via orthology, IEA based on MYH11 (Hsa)
- aptf-2 (Transcription factor aptf-2): implicated via orthology, IEA based on Tfap2b (Mmu)
- act-5 (Actin): implicated via orthology, IEA based on ACT1 (Sce)
- act-2 (Actin-2): implicated via orthology, IEA based on ACT1 (Sce)
- act-4 (Actin;Actin-4): implicated via orthology, IEA based on ACT1 (Sce)
- aptf-1 (Transcription factor aptf-1): implicated via orthology, IEA based on TFAP2B (Hsa); IEA based on TFAP2B (Hsa), Tfap2b (Mmu)
- act-1 (Actin-1): implicated via orthology, IEA based on ACT1 (Sce)
- nmy-1 (Myosin-11): implicated via orthology, IEA based on MYH11 (Hsa)

Further genes annotated to more specific terms (1):
- F17E5.2 (putative calcium-binding mitochondrial carrier F17E5.2)

Disease: patent ductus arteriosus
A congenital heart defect characterized by the persistent opening of fetal DUCTUS ARTERIOSUS that connects the PULMONARY ARTERY to the descending aorta (AORTA, DESCENDING) allowing unoxygenated blood to bypass the lung and flow to the PLACENTA. Normally, the ductus is closed shortly after birth.
Identifier: DOID:13832
Synonyms: patency of the ductus arteriosus; PATENT DUCTUS ARTERIOSUS 1; patent ductus arteriosus familial; patent ductus botalli; PDA; PDA1
Parent terms: is a congenital heart disease
Child terms with annotated genes: Fontaine progeroid syndrome (1); Char syndrome (2)
